negative regulation of cell division
Pseudomonas aeruginosa PAO1, Gene Ontology annotations

Any process that stops, prevents, or reduces the frequency, rate or extent of cell division.

Identifier: GO:0051782
Synonyms: down regulation of cell division; down-regulation of cell division; downregulation of cell division
Parent terms: is a negative regulation of cellular process; is a regulation of cell division
Regulates: negatively regulates cell division
Aspect: biological process
Evidence codes: IEA electronic annotation

Genes annotated directly (2):
- PA3008 (cell division inhibitor SulA): involved in, IEA
- PA0671 (hypothetical protein): involved in, IEA
